GATA5 (GATA binding protein 5)
Homo sapiens, ChEA3 tissue library, all tissues

Content: genes co-expressed with the factor in samples of this tissue

Co-expressed genes (300):
FATE1, REEP6, AMHR2, GATA4, CITED1, INHA, SLC52A3, CDHR5, SLC6A19, MEP1A, MYO1A, MOGAT2, DPEP1, CDHR2, AMN, ALDOB, ACE2, WT1, XPNPEP2, SLC5A1, GUCA2A, PRAP1, BTNL3, DEFA6, VN1R51P,
CREB3L3, ACE, APOA4, ITLN2, DEFA5, ENPEP, SLC39A5, DGAT1, AOC1, ENTPD8, SLC7A9, RBP2, SI, C11orf86, CLRN3, SLC10A2, MTTP, NHERF4, GBA3, CPO, SLC13A2, FABP2, CLCA1, MISP, ISX,
PHGR1, TMIGD1, SERPINA5, APOA1, RTL9, APOBEC1, TMEM253, SLC23A1, ANPEP, CCL25, SUSD3, SLC15A1, TM4SF20, SPG7, GUCY2C, PLA2G2A, VN1R48P, NAALADL1, CDX2, PRR15L, DHRS11, TMEM82, MEP1B, REG3A, GATA6,
BTNL8, KHK, CDX1, EPS8L3, EXPH5, OAT, CHP2, CES2, GSTA1, GNA11, ACSL5, DMBT1, GUCA2B, SLC5A12, C1orf115, KARS1P2, MUC17, SPINK4, CLDN15, ALPI, SELENOP, KRT74, BAIAP2L2, CUBN, CGN,
EPCAM, TM6SF2, HNF4G, CDC42EP5, C17orf78, FABP6, HEPH, PDZK1, ZG16, MUC13, CDH17, SLC5A9, NR1H4, FAM3B, CYP4F12, TPSP2, ARHGEF16, LRRTM1, MUC3A, HSD11B2, PTPRH, PRSS8, VIL1, TSPAN8, PEPD,
GPA33, C1GALT1P2, HHLA2, PLS1, ADGRG7, PPP1R14D, OLFM4, PLB1, SULT1A2, KRT20, RARRES1, SDCBP2, CTSV, ADAMDEC1, REG4, CCL15-CCL14, LRRC66, CLDN7, MALL, MALRD1, LGALS4, TUBAL3, USH1C, MGAM, S100A14,
PLCB3, SLC51B, UNC5CL, CSDC2, WNT6, ZNF209P, PLA2G12B, SHLD2, ERICH4, TFF3, AKR7A3, FUT3, ZNF658, VPS35, NR1I2, MMP15, SERPINF1, KCNJ13, RP11-758G22.2, NLRP6, RP11-956A19.1, OPN3, LGR4, TDP2, MYO7B,
SLC9A3, CORO2A, ACSS1, PBLD, CNDP2, UGT2A3, IL22RA1, SOWAHA, GATM, HKDC1, HDHD3, VILL, B3GALT5, KIAA2013, PLEKHG6, ETAA1, RBBP7, SLC7A7, SLC3A1, CAPN5, MAOA, TMEM54, CEP120, INAVA, CCDC68,
HNF4A, MS4A10, LAMA1, ST6GALNAC1, FCGBP, NOS2, MTMR11, TRIM50, PCK2, MAMLD1, CBR1, GIPC2, FOLH1B, HMGCS2, BCO1, PLAC1, MICALL2, CYP4F2, ZNF449, UGT2B17, LGALS2, RP11-844P9.2, ABCG2, CYP2J2, MYO1D,
NFE2L2, IGHMBP2, RP11-529A4.7, RASL12, NBL1, MATN2, TBX20, NOSTRIN, GNA14, ACOT4, TMEM37, GGT6, NR0B1, HPGD, KRT19, SLC13A1, CYP2C18, EPHX2, ST14, PCK1, CMAS, FABP1, ESRRA, REG1B, TRIM15,
SCN7A, IGHA2, ANO9, PTGR1, SPINT1, MGAT4B, CCL11, ACADS, PYY, ACAA2, DOK4, HAND1, SLC1A1, KLC4, FAM151A, MATR3, SLC46A3, RP11-415I12.2, SEC16B, KCNK5, SOWAHB, ACOX2, TPSAB1, TBX10, ABO,
TMEM120A, DPP4, GMDS, SECTM1, OTC, MYO15B, CCL21, AGPAT2, RETNLB, CLDN3, RP11-77K12.7, ACY1, FAM3D, BCAR3, MTX1LP, NEURL1B, MARCKS, SLC39A4, MGAM2, RP4-569D19.5, TJP3, FMO1, FGG, S100A13, HSD17B3
